Experimental Autoimmune Neuritis
Homo sapiens, Rat Genome Database disease ontology annotations

An experimental animal model for the demyelinating disease of GUILLAINE-BARRE SYNDROME. In the most frequently used protocol, animals are injected with a peripheral nerve tissue protein homogenate. After approximately 2 weeks the animals develop a neuropathy secondary to a T cell-mediated autoimmune response directed towards the MYELIN P2 PROTEIN in peripheral nerves. Pathologic findings include a perivascular accumulation of macrophages and T lymphocytes in the peripheral nervous system, similar to that seen in the Guillaine-Barre syndrome. (From Adams et al., Principles of Neurology, 6th ed, p1314; J Neuroimmunol 1998 Apr 1;84(1):40-52)

Identifier: DOID:9006647
Synonyms: EAN (Experimental Allergic Neuritis); EAN (Experimental Autoimmune Neuritis); Experimental Allergic Neuritis; experimental autoimmune neuropathies; experimental autoimmune neuropathy
Parent terms: is a neuritis; is a Experimental Nervous System Autoimmune Disease
Evidence codes: ISO sequence orthology

Genes annotated directly (37):
- SPP1 (secreted phosphoprotein 1): ISO PMID:15531104
- EPAS1 (endothelial PAS domain protein 1): ISO PMID:23603807
- TLR2 (toll like receptor 2): severity, ISO PMID:19162137
- HAVCR2 (hepatitis A virus cellular receptor 2): disease progression, ISO PMID:21784136
- RHOA (ras homolog family member A): ISO PMID:17367505
- NOS2 (nitric oxide synthase 2): ISO PMID:15144861
- CAV1 (caveolin 1): ISO PMID:17234162
- CX3CR1 (C-X3-C motif chemokine receptor 1): ISO PMID:18448252
- EPO (erythropoietin): ISO PMID:20361946
- TREM1 (triggering receptor expressed on myeloid cells 1): ISO PMID:28260057 | ameliorates, ISO PMID:28260057
- CX3CL1 (C-X3-C motif chemokine ligand 1): ISO PMID:18448252
- AIF1 (allograft inflammatory factor 1): ISO PMID:15710454
- CCR1 (C-C motif chemokine receptor 1): ISO PMID:20500551
- DCC (DCC netrin 1 receptor): ISO PMID:16337279
- IL17A (interleukin 17A): ISO PMID:10785455; ISO PMID:19207263
- ADAM8 (ADAM metallopeptidase domain 8): ISO PMID:9670863
- IL5 (interleukin 5): treatment, ISO PMID:22310911
- MMP7 (matrix metallopeptidase 7): ISO PMID:9546322
- IL1B (interleukin 1 beta): treatment, ISO PMID:18400050
- IFNB1 (interferon beta 1): ameliorates, ISO PMID:10494101
- FOXP3 (forkhead box P3): ISO PMID:30464413
- APP (amyloid beta precursor protein): treatment, ISO PMID:28446186
- CD40LG (CD40 ligand): ISO PMID:17188497
- ANXA1 (annexin A1): ISO PMID:10603033
- HMGCR (3-hydroxy-3-methylglutaryl-CoA reductase): disease progression, ISO PMID:17286627
- PTGS1 (prostaglandin-endoperoxide synthase 1): ISO PMID:12916703
- TNF (tumor necrosis factor): treatment, ISO PMID:18400050
- MMP9 (matrix metallopeptidase 9): ISO PMID:9546322
- CD14 (CD14 molecule): severity, ISO PMID:19162137
- TLR9 (toll like receptor 9): ISO PMID:18434754
- CD59 (CD59 molecule (CD59 blood group)): ISO PMID:10450801
- DHODH (dihydroorotate dehydrogenase (quinone)): treatment, ISO PMID:11522581
- CD28 (CD28 molecule): ISO PMID:12864982
- CD40 (CD40 molecule): ISO PMID:17188497
- HIF1A (hypoxia inducible factor 1 subunit alpha): ISO PMID:23603807
- PTGS2 (prostaglandin-endoperoxide synthase 2): ISO PMID:12916703
- TLR4 (toll like receptor 4): ISO PMID:18434754
